Gene list: GOBP_TRANSLATION
Species: Mus musculus
Database: MSigDB 2026.2.Mm, GO biological process
Description: translation
Exact source: GO:0006412

Members (716):
Igf2bp3, Akt1, Qars1, Mrpl13, Gtpbp1, Rnf139, Rxra, Mrpl42, Upf3a, Rpl10l, Eif3e, Elavl1, Rps15, Mif4gd, Mrps18c, Paip2b, Mtif2, Gtdc1, Rps14, Abcf1, Pura, Srp9, Msi2, Trnau1ap, Ptcd3,
Prkaa2, Farsa, Rps12, Ddrgk1, Eif5a, Dhx9, Taco1, Rpl34, Eif2b4, Rpl4, Eif1ad19, Mrpl28, Rpl32-ps1, Mcts2, Gars1, Tsc2, Pus7, Alkbh3, Ucn, mt-Tv, Cpeb3, Ddx25, Hspa5, Mrps15, Rraga,
Ncbp2, Shmt1, Mrps33, Qki, Mrrf, Upf3b, Gadd45gip1, Pstk, Eif2b5, Ptk2b, Mrpl27, Gapdh, Mir466l, Mettl14, Larp1, Mir125a, Mir1a-2, Otud3, LTO1, Rps6kb2, Gatc, Il6, Nemf, Mrpl19, Eif1ad16,
Eif1ad15, Trnt1, Mir1983, Uqcc2, Eif3d, Rida, Mrpl23, Eif2ak4, Rps8, Eif2s1, Dap3, Pkm, Mrpl10, Mrpl35, Dhx36, Rps6, Mrpl57, Mettl18, mt-Tq, Serp1, Tufm, Trip4, Gtpbp2, Rps3a1, Sesn2,
Rpl8, Mtrfr, Sepsecs, Eef1b2, App, Rplp1rt, mt-Ts1, Guf1, Gemin5, Mrpl4, mt-Ti, Zfp598, Eif4a3l1, Tnf, Eif4g2, Rps24, Fbxo4, Hnrnpu, Mrps23, Eif5a2, Mrps30, Rpl36, Fau, Ppp1ca, Eif2ak3,
Mtg1, Rpl28, Lrrc47, Ybx1, Eif1ad4, Celf1, Eif2b1, Prrc2b, Eif5, Dnajc3, Rps18, Elavl4, Cpeb1, mt-Tg, Mir875, Egfr, Rbm24, Fxr1, Rps28, Mrpl50, Rpl17, Cnbp, Elac1, Eif4e1b, Nat10,
Hnrnpl, Npm1, Ncbp1, Gspt2, Mrps26, Ddx3x, Pcif1, Ddx39b, Ighmbp2, Mapkapk5, Mettl8, Ears2, Lrpprc, Mrpl2, Rpl19, Farsb, Trap1, Dele1, Mrps7, Xrn1, Foxo3, Mrpl9, Mrpl18, Eif1ad17, Skic3,
Malsu1, Rbm3, Mrps34, Nfat5, Eif3b, Gsk3b, Gpr155, Yars2, Bc1, Tnrc6a, Gatb, Rpl18, Map3k20, Nsun5, Gm6133, Mrps28, Eif4g1, Rps5, Mrpl43, Mrpl17, Gapdhrt, Rpl14, Depdc5, Mvk, Slbp,
B3gntl1, Rpl6, Hbb-bs, Alkbh1, Eprs1, Eif4e3, Rps4x, Rpl39, Mirlet7g, Rpl26, Rpl30, Pkp1, Eif1ad12, Prkca, Aco1, Rpl37, Nck1, Mrpl12, Dars2, Fastkd2, Patl2, Rbx1, Larp4b, Rpl35a, Wt1,
Lars2, Mpv17l2, Eif4enif1, Rpl21, Cpeb4, Upf1, Ythdf3, Drg2, Mrpl1, Uhmk1, Btg2, Nmnat2, Aurkaip1, Rps10, Mapk3, Rars1, Iars2, Prkch, Trub2, Eif4a3, Boll, mt-Ta, Aplp1, Etf1, Abce1,
Rars2, Samtor, Eif1ad3, Cdk4, Mettl17, Fars2, Ang, Mrps25, Mars2, Rpl32, Dalrd3, Ogfod1, Mrpl55, Eif3m, Mir1247, Fech, Prkdc, Shmt2, Rps21, Rpl15, Mrpl14, Bzw1, Mir1a-1, Ang4, Eif3j2,
Rpl27, Rbm4, Pink1, Eif3l, Coa3, Mettl5, Mrpl39, Samd4, Rpl5, Rptor, Niban1, Tbk1, Zc3h15, Eif1ad11, Inpp5e, Cnot1, Tyms, Tsfm, Mrpl46, Rgn, Wapl, Eef2k, Barhl2, Smyd5, Rps9,
Bzw2, Eif2s2, Metap2, Nanos1, Mir448, Rpl22l1, Ireb2, Rpl18a, Mrps11, Paip1, Rmnd1, Vars1, Mrpl41, Tcf25, Purb, Mrpl20, Piwil2, Eif1, Rara, Rack1, Rpl10a, Tars1, Klhdc10, Eif1ad13, Zfp36l2,
Eif3f, Vars2, Ngdn, Mrpl34, mt-Rnr2, Uba52, mt-Tl1, mt-Tf, Serbp1, Mir7116, Scrib, Eif1ax, Bank1, Ptafr, Ythdf2, Rpl22, Rbm4b, Ascc2, Tent2, Igf2bp1, Patl1, Rps11, Rpl12, Elp6, Ptrh1,
Gigyf1, Eif4e, Shfl, Ilf3, Samd4b, Helz, Mrps9, Rnf152, Rplp2, Rps7, Mtif3, Paip2, Hars1, Neurl1a, Rps29, Pml, Rpusd4, Tpr, Zcchc4, Rbms3, Ctif, mt-Ty, Ftsj1, Akt1s1, Rps27l,
Eefsec, Htatip2, Mrps21, Fastkd3, Dnajc1, Rps16, Jmjd4, Nck2, Eef1a1, Rpl9, Mcts1, Csde1, Sars2, Prkaa1, Mrpl37, Nsun3, Ckap5, Ankzf1, Zfp36l1, Mirlet7b, Sars1, Calr, Rpl3l, mt-Tk, mt-Te,
Eef1a2, Cars1, mt-Tl2, Pars2, Sh3bgrl, Alkbh5, Mrpl33, Rps26, Eef2, Mrps31, Mrpl51, Eif4ebp3, Gspt1, Rpl10, Ncl, Usp10, Pum2, Lamtor1, Plxnb2, Rps27a, Wars2, mt-Th, mt-Tt, Rpsa, Secisbp2,
Ywhag, Mrpl3, Fxr2, Slc6a6, Eif4g3, Gigyf2, Hnrnpd, Itga2, Ascc3, Atxn3, Pld1, Pabpc1l, Rpusd3, Ppp1r15b, Otud6b, Limd1, Ago4, Gm6525, Dapl1, Mir9-1, Lars1, Eef1d, Mrps24, Prrc2a, Mir7b,
Tmed2, Hars2, Mrpl15, Mrpl11, Rps13, Eif2b3, Akap6, Ufl1, Ngrn, Eif2s3y, Klhl25, Tcof1, Ajuba, Tob1, Dapk3, mt-Tn, Nanos2, Rpl11, Pum3, Eif4a3l2, Eif1ad7, Tars3, Padi6, Rplp0, Eif2ak2,
Eif5b, Mrps22, Eif1ad, Trmt10c, Mrps17, Dhx33, Mtrf1l, Mrps5, Cdk5rap3, Ltn1, Fbxw8, Eif2a, Unk, Rpl31, Eif1b, Mtfmt, S100a9, Ifrd2, Kars1, Eif1a, Ppp1r15a, Eif3c, Nolc1, Parp16, Nars1,
Rpl23a, Mrpl30, Igf1, Mrps27, Ang2, Gcn1, Eif4ebp2, Rpl24, Wars1, Hemk1, Ybx2, Eif4ebp1, Prmt1, Rpl39l, Skic8, Mrpl16, Mrps6, Srbd1, Ang5, Ufsp2, Cep112, Ssb, mt-Tm, Kcmf1, Eif3j1,
Cpeb2, Mrps10, Bcl3, Ins1, Mir143, Eif2d, Rheb, Rpl35, Mrps16, Gm58354, mt-Tr, Ep300, Usp4, Mrpl21, Hhex, Iars1, Rpl13, Mtg2, Enc1, Tent5b, Prrc2c, Igf2bp2, Eif4e2, Eif3g, Mir186,
Secisbp2l, Ythdf1, Eif3i, Mtres1, Pelo, Ins2, Eif3h, Saysd1, Nprl2, Cdk5rap1, Mapk1, Rpl38, Mrpl32, Igfbp5, Rpl27rt, Msi1, Aire, Khdrbs1, Ago2, Mrpl52, Eif6, Dus3l, Chchd1, Rps27, Poldip3,
Tnrc6b, Habp4, Larp4, mt-Td, Skic2, Ddx6, Mrpl47, Hbs1l, Mrps14, Zar1l, Ogt, Pcbp1, Rgs2, Erbb2, Dapk1, Syncrip, Gzmb, Gfm2, Rpl3, Dap, Eif4a2, Mir3960, C1qbp, Rpl27a, Dazl,
Aars1, Caprin1, Mrpl58, Rpl7, Aars2, Eif2b2, Tifab, Ang6, Dars1, Eif1ad14, Yars1, Rps2, Mrps18b, Ago1, Cnot10, Rps19, Rnf25, Rnf14, Ubr4, Mrpl45, Cirbp, Rps23, Usp16, mt-Tp, Rpl13a,
Cdkal1, Rplp1, Akt2, Rpl36a, Mknk1, Ago3, Mtor, Eif4a1, Rps6kb1, Tia1, Mrpl44, Mrpl36, Eif1ad18, Dhfr, mt-Ts2, Mrps18a, Mrpl22, Mrps2, Mars1, Fmr1, Aarsd1, Tars2, Oma1, Zar1, Impact,
Gzmc, Mrpl24, Rpl7a, Gfm1, Krt13, Mrpl53, Rps15a, Drg1, Zfp36, mt-Tw, Rragc, Rps25, Rps20, Mrpl49, Eif2s3x, Eif3a, Krt17, Mrpl48, Rps17, mt-Tc, Eif3k, Grb7, Rps3, Mrpl38, Rnh1,
Zfp36l3, Mtrf1, Nars2, Rpl41, Denr, Zfp385a, Tarbp2, Gapdhrt2, Mrps12, Lin28a, Mrpl54, Mir135a-1, Rpl37a, Qrsl1, Rchy1, Mrpl40, Thbs1, Eif2ak1, Eef1g, Usp21, Rpl23, Rpl29, Wtip, Dhx29, mt-Rnr1,
Mrps35, Prr16, Nanos3, Mettl3, Piwil1, Wdr24, Gm2044, Cyp1b1, Prg3, Cyfip1, Usp5, Pym1, Lsm14a, Epha4, Trim71, Cars2
